Organism: Homo sapiens
Source: Enrichr library GO Biological Process 2026
Set type: genes annotated to a Gene Ontology biological process
Resource: http://www.geneontology.org/

Genes (18):
NPPB, APLN, TAC1, DRD2, SCPEP1, TAC4, NOS3, CALCA, NOS2, PRCP, FFAR3, NPPA, GPR37L1, DRD3, BMPR2, RNLS, NOS1, ADIPOQ

Gene list: Negative Regulation of Blood Pressure (GO:0045776)
